# EOMES (eomesodermin)

Organism: Homo sapiens
Source: ChEA3 tissue library, osteoblast
Content: genes co-expressed with the factor in samples of this tissue

Co-expressed genes (300):
CCR1, NMB, SLC16A6, SPANXB1, CTB-161J7.1, AKR1B10, CXCR4, HSPH1, KRTAP21-2, RP11-160C18.4, FRG2FP, GJA8, IL1RN, PACC1, COXFA4L3, SSU72P6, CCL20, AC017104.4, MAFA, GADD45G, HBA2, CTD-2195M15.1, ZNF267, ARC, FGF6,
TREML3P, CTC-260E6.2, LONRF3, AC093166.4, EGLN3, GLA, HSPA7, NDUFAF4P2, HSPA6, RP11-410C4.1, PROK2, SIGLEC18P, AC016831.5, AK4P6, OR4P1P, RP11-1094M14.1, RP11-266I3.8, RP11-3J11.1, RP11-497J7.1, RP11-640A1.4, RPL39P33, BRIX1P1, KRTAP4-2, PSKH2, RP11-21G20.4,
CH507-9B2.1, KRTAP9-12P, DUTP5, RP11-349G13.2, KRT8P23, ATF1P1, CTD-2515C13.1, SPRY2, RBM11, ZFAND2A, CH507-9B2.2, HSPA1A, FTHL18P, IL38, TDP2, AKR1C7P, AC002075.3, OPN1MW2, ABTB3, SMOX, CBLN1, RND3, FOXJ1, GPR68, RPS3AP15,
NEXMIF, PNMA6A, AC009313.2, LL0YNC03-29C1.1, XIRP1, BMP2, DTX1, RP11-513D4.3, SIGLEC9, FGFR3P1, PDPN, TEC, TXN, AC055876.1, HSP90AB1, PRDX1, DAZAP2, RGS1, HSPA1B, COPS8, CXCL8, MPHOSPH6, CDKN2AIP, NALF2, KCNF1,
GPR84, ATP6V0D2, EN2, PIK3R6, AC254952.1, RPL7P53, CFHR2, MMP12, MRPL42P2, ADCY8, RP11-15P13.1, HS6ST3, ASCL1, AMPD3, NAMPT, HSPD1, ATP6V1G1, DNAJC25, BRAP, GRPEL1, FABP5P7, B4GALT6, WNT5A, MFSD2A, HIGD1B,
HCG4P8, RP11-561N12.5, SNX10, RBM8A, TCEAL9, AREG, ITGB3, RP11-779O18.2, LORICRIN, DCAF4L1, KRTAP13-2, CRACD, BMP7, HSP90AA1, AC114814.2, AC064853.3, PRDM13, CTRB2, PSMD12, SURF6, CNTN1, GIMAP8, PPP1R15A, RPS7P12, FOXA1,
TXNL4B, KCNN3, GOLGA7, RP11-98D18.7, RDH8, TTF1, PEBP1, ELOVL7, TMEM38B, CYMP, HSD3BP5, CNIH3, TPSP2, CHCHD6, CSTB, TRIM75, AHSA1, IDH3A, CCL1, DNAJB1, DEDD2, RPL7L1P12, CNTFR, LIF, ATP6V1E1,
EEF1A1P39, SCOCP1, DNAJC2, MOSPD1, CCNA1, SMIM2, TAF1A, HSPA4, GDNF, SLC6A12, PITHD1, AKR1C1, SLC26A9, IDO1, RPP25, GID4, GTF2B, NR0B1, MSANTD3, SPMAP2L, GZMA, POPDC3, HSPA8, IL12A, ETV3,
TRMT10C, FOLR2, PSMC2, TWNK, TMEM74B, RP5-862P8.2, IL10RA, RRAGD, CCDC43, MYCL, CHORDC1, RP11-541E12.1, ICOSLG, ZC3H15, TRMT6, PSMD14, MRPL22P1, SRXN1, COX7BP1, PPIL1P1, PRSS22, GATM, ZNF705D, DUSP6, TOMM20,
GNL2, MSLNL, NT5C3A, RP11-690I21.3, HS3ST2, JARID2, TSGA10IP, SQSTM1, H2AC18, NUMB, ADAM11, DNAJA1, JPH1, CA2, NKX3-1, DBF4, CD2, PLEKHA8P1, EREG, LRRC8E, MYEOV, RP11-536C10.1, SNURF, HSD3B2, SERPINB2,
KB-1410C5.1, COX5BP7, OR2L1P, ZNF280B, AGR2, NUDT19, BCL11B, PYDC1, FCER1G, IGDCC3, PREX1, SYT4, AC007325.4, DGKG, CHD7, C7orf57, PSMD6, LLNLF-173C4.2, TTC4, B4GALNT1, CACNA1G, RP4-597N16.1, GABRQ, SLC43A3, MEGF10,
PTGR1, FAM32A, HOOK1, TSPAN7, PTGS2, M6PR, UBQLN1, XAGE1B, ODF1, CCT8, CH17-248H7.2, CTSS, SLC31A2, PAG1, GTPBP4, TMEM273, LTA, LILRA3, SLC10A4, PTPN12, P2RY1, DLL1, FAM222A, RP11-564D11.3, SLC17A6
